hidradenitis suppurativa
Danio rerio, Alliance of Genome Resources disease annotations

A hidradenitis that is characterized by chronic inflammation of the apocrine sweat glands, has symptom painful nodules, abscesses, sinus tract formation, scarring, erythema, pruritis, and pain, and has material basis in chronic inflammation of the apocrine sweat glands leading to recurrent folliculitis and an accompanying immune response that worsens inflammation.

Identifier: DOID:2280
Synonyms: acne inversa; acne inversas; suppurative hidradenitis
Parent terms: is a hidradenitis; is a Bacterial Skin Diseases; is a Suppuration
Evidence codes: IEA electronic annotation; TAS traceable author statement

Associated genes (5):
- psen1 (presenilin 1): implicated, TAS (uaa14) PMID:34024832 | implicated via orthology, IEA based on PSEN1 (Hsa)
- tnfb (tumor necrosis factor b (TNF superfamily, member 2)): implicated via orthology, IEA based on TNF (Hsa)
- tnfa (tumor necrosis factor a (TNF superfamily, member 2)): implicated via orthology, IEA based on TNF (Hsa)
- psenen (presenilin enhancer, gamma-secretase subunit): implicated via orthology, IEA based on PSENEN (Hsa)
- ncstn (nicastrin): implicated via orthology, IEA based on NCSTN (Hsa)
